Organism: Homo sapiens
Source: Harmonizome dataset GO Biological Process Annotations 2015
Set type: biological process

Genes (294):
AANAT, ACOD1, ACP5, ACSL4, ADAM10, ADAM9, ADAMTS12, ADAMTS13, ADAMTS7, ADAR, ADIPOQ, AFF3, AIF1, AIM2, AKAP6, AKT1, ALAD, ALDH1A2, ALOX15, ANKRD1, ANXA1, APOB, APOE, AQP4, ARG1,
ARHGEF2, ASS1, AVPR2, AXL, BAG4, BCL2, BCL2L1, BDNF, BRCA1, BST2, CACTIN, CALCA, CALCOCO2, CAMP, CASP3, CASP8, CCL11, CCL2, CCL3, CCL5, CCR7, CD14, CD38, CD58, CD86,
CDK9, CDKN2B, CFTR, CHI3L1, CHUK, CIB1, CIITA, CITED1, COL1A1, COL3A1, CORO1A, CRHBP, CRIPTO, CSF1R, CSF2RB, CSF3, CTNNB1, CXCL16, CXCL8, CXCR4, CYBA, CYP11A1, CYP17A1, CYP27B1, DAB2IP,
DAPK1, DAPK3, DCSTAMP, DDIAS, DDOST, DDX41, DPYSL3, EDN1, EIF2AK2, ENDOG, EPO, EPRS1, ETS1, FASN, FER, FGB, FLT3, FOS, FOSL1, FOXA2, FOXF1, GAPDH, GAS6, GATA3, GBA1,
GBP2, GBP5, GBP6, GCH1, GNAO1, GPD1, GPER1, GSK3A, GSK3B, GSS, HAS2, HAX1, HDAC4, HIF1A, HLA-DPA1, HNMT, HSP90AB1, HSPA5, HTRA2, HYAL1, HYAL2, HYAL3, ICAM1, IFIT1, IFIT2,
IFIT3, IFITM1, IFITM2, IFITM3, IFNAR2, IFNB1, IFNG, IFNLR1, IGBP1, IKBKB, IL12B, IL12RB1, IL13, IL17A, IL18BP, IL1R1, IL1RN, IL23R, IL24, IL3RA, IL4, IL6, IL6R, IL6ST, IMPDH2,
INPP5K, IRAK1, IRAK2, IRAK3, IRF1, ISG15, ITIH4, JAK2, JAK3, JUN, JUNB, JUND, KCNJ11, KEAP1, KLF2, KLHL20, KYNU, LCN2, LEF1, LIFR, MAP2K7, MAP4K3, MAPK1, MAPK9, MAPKAPK2,
MAPKAPK3, MBP, MCL1, MCM2, MME, MRC1, MT1X, MT2A, MTHFR, MX1, MX2, MYB, MYD88, MYLK3, NDUFA13, NFE2L2, NFIL3, NFKB1, NFKB2, NKX3-1, NKX6-1, NLRP12, NOS2, NPNT, NPR2,
NTRK2, NUB1, OCSTAMP, OSMR, OXTR, PDE1B, PDE2A, PDX1, PGGT1B, PHB1, PID1, PLA2G5, PLSCR1, PML, PNPT1, PPARGC1A, PPP3CB, PRKCA, PRKCI, PTGES, PTGIS, PTGS2, PYCARD, RARA, RBMX,
REL, RELA, RELB, RIPK1, RIPK2, RPL13A, RPL3, RPS6KB1, SCGB1A1, SEC61A1, SELE, SELPLG, SERPINA1, SFRP1, SFTPC, SGMS1, SHPK, SIRT1, SKIL, SLC11A1, SLC11A2, SLC26A6, SLC30A8, SMPD4, SNCA,
SOX9, SP100, SPARC, SPHK1, SRC, SRF, ST3GAL6, STAR, STAT1, STAT5A, STAT5B, STING1, SYNCRIP, TAF9, TCF7, THBS1, TIMP1, TIMP2, TIMP3, TIMP4, TLE5, TLR3, TMEM102, TNFRSF11A, TNFRSF21,
TPR, TRAF6, TRAF7, TRAFD1, TREX1, TRIM32, TRIM56, TRIM63, TUBA1B, TYMS, UBD, VCAM1, WNT5A, XAF1, XBP1, XCL1, YBX3, YTHDC2, ZFAND6

Set: response to cytokine
Any process that results in a change in state or activity of a cell or an organism (in terms of movement, secretion, enzyme production, gene expression, etc.) as a result of a cytokine stimulus. (Gene Ontology, GO_0034097)
Link: http://amigo.geneontology.org/amigo/term/GO:0034097
